Gene list: Hypogonadism
Species: Homo sapiens
Database: Harmonizome dataset DisGeNET Gene-Disease Associations
Description: A gonadal disease that is characterized by diminished functional activity of the gonads. (Human Disease Ontology, DOID_1924)
Link: https://www.disgenet.org/browser/0/1/0/C0020619
Set type: disease
Association: gene-disease associations curated from genetic association studies
Measurement: genetic association by data aggregation from genome-wide association and other genetic association studies

Genes (319):
LAS1L, ERCC6, OTC, DHX38, CYP19A1, MYH3, BRCA2, ALG1, PHGDH, LMNA, ABCD1, PDE5A, ASRGL1, CLRN1, ADRA2B, KCNAB2, FANCM, TOPORS, CDHR1, BEST1, FSHB, RBM28, AHR, KLK3, CTNS,
IGF1, TGFB1, SLC7A14, FSCN2, GPR42, MAGEL2, ALX4, PEX6, GABRD, FGF17, SCAPER, ROM1, PDE6G, CRB1, NR2E3, CRX, RFWD3, SLC29A3, USP7, ATRNL1, NGF, NMT2, HSD3B1, POMGNT1, MRPS7,
TAC3, LHB, EIF2S3, INHA, NEK2, LZTFL1, POLD1, ERCC5, KLHL7, MAK, ERCC2, SOX10, SPRY4, HAMP, PDE6A, ACKR3, BRD2, FANCE, CA4, ESR1, HGSNAT, BBS10, RPE65, SLC3A1, BBS2,
FANCC, SEA, CCL27, PROP1, ANOS1, DMPK, BRS3, SERPINA4, RHO, PDLIM3, BRCA1, SDCCAG8, GHR, CCDC28B, IDH3A, SEMA3E, GNAS, OPA1, DNM1L, CGB3, MKKS, PRKAR1A, SLPI, ARHGEF18, FANCI,
PDE6B, SLC52A3, NR0B1, F10, NDN, GLI2, NHLH2, AMH, ERCC3, CRYM, SMCHD1, GUCA1B, SHBG, WDPCP, ARL2BP, PDE8B, PRPH2, SNAP29, IL17RD, NOS3, IDH3B, CNGA1, SRPX, MMACHC, PALB2,
STAR, IMPG2, PRKACA, NPHP1, RPGR, XPA, KISS1, MERTK, BBIP1, PSAT1, PRDM16, ATRX, F5, PCSK1, TBX3, KIAA1549, UBE2T, FGF8, IFT27, SIL1, POLA1, LEP, FSHR, SSTR4, PROM1,
VARS2, FANCL, SPATA7, USH2A, IFT140, POLR3B, POLE, FANCG, TP53, FGF23, CUL4B, IMPDH1, SPMAP2, FANCB, PRL, PRPF8, STS, PDE4D, DDB2, BBS9, RLBP1, ABCA4, REEP6, NRL, INPP5K,
RAB3GAP1, PRPF31, MC4R, RBP3, BBS1, PPOX, CFAP418, FMR1, PNPLA6, PRPF3, GNRHR, RAD51C, PTDSS1, ANTXR1, LPAR2, SOX2, MKS1, CNGB1, FAM161A, EYS, ERCC4, RP9, GH1, LEPR, LHCGR,
DHDDS, IFT88, ELANE, PRPF6, RP2, PROKR2, CNBP, BBS5, TTC8, CAMKMT, ALPP, PPM1B, EXT1, ZNF408, SLC39A4, NUCB2, ARSL, STUB1, BBS7, OTUD4, PREPL, THRB, HFE, PCARE, PEX1,
AR, PRPF4, TUB, WNT10A, CYP11A1, S100A4, RGR, CXCR6, SGPL1, CHD7, GNRH1, ADRA1A, KISS1R, TACR3, DMXL2, BBS4, CYP17A1, DCAF17, OFD1, INSL3, PHF6, BBS12, AHI1, ERCC8, FANCD2,
EFNB3, SNRNP200, GABRG3, PRKG1, HDAC8, AGBL5, BCS1L, IFT74, SIX6, CHRNG, NSMF, MAD2L2, CERKL, WRN, SLC20A1, POU1F1, EDN1, EFNB1, CEP290, LHX3, RERE, FANCA, SEMA4A, ZNF513, SAG,
TULP1, ADA, NECTIN1, XPC, KIZ, ALB, SLX4, RP1, RAD51, POMC, CDKN1C, RECQL4, IFT172, LRAT, XRCC2, RDH12, ZBTB20, FEZF1, PDE11A, STEAP3, SMAD4, HJV, GLI3, FGFR1, FANCF,
SIN3A, INHBB, ERCC1, TSPY1, BRIP1, PROK2, PRCD, NAT10, GK, ARL6, PNN, ARL3, SKI, TRIM32, SLC52A2, EDNRA, SETX, TERT, EPHB6
